# ionotropic glutamate receptor complex (GO:0008328)

Organism: Caenorhabditis elegans
Source: WormEnrichr library GO Cellular Component AutoRIF
Set type: genes linked to the term through PubMed papers that mention both

Genes (13):
nmr-2, usp-46, wdr-20, unc-42, pept-3, nmr-1, wdr-48, sol-1, npr-9, ncs-1, flp-1, fax-1, glr-1
